Organism: Mus musculus
Source: Alliance of Genome Resources curated wild-type expression
Aspect: anatomical structure
Further genes annotated only to more specific terms: 706

Genes expressed here (6):
- Baz2a (bromodomain adjacent to zinc finger domain, 2A): (TS25, RNA in situ) PMID:21876526
- Chd2 (chromodomain helicase DNA binding protein 2): (TS28, RNA in situ) PMID:23920106
- Esrrg (estrogen-related receptor gamma): (TS25, RNA in situ) PMID:21876526
- Twist1 (twist basic helix-loop-helix transcription factor 1): (TS25, RNA in situ) PMID:21876526
- Wnt10a (WNT family member 10A): (TS25, RNA in situ) PMID:21876526
- Wnt3a (WNT family member 3A): (TS25, RNA in situ) PMID:21936019

Structure: lower urogenital tract of male
Identifier: EMAPA:38162
Parent terms: is a lower urogenital tract
Child terms with annotated genes: pelvic urethra of male (296); ejaculatory duct (95); seminal vesicle (492); prostate bud (157); male lower urogenital tract epithelium (260); male lower urogenital tract mesenchyme (199); male lower urogenital tract muscle (110)
